Organism: Homo sapiens
Source: miEAA, miRTarBase mature

microRNAs (24):
- hsa-miR-1273h-5p
- hsa-miR-134-5p
- hsa-miR-148b-3p
- hsa-miR-149-3p
- hsa-miR-30b-3p
- hsa-miR-3118
- hsa-miR-3164
- hsa-miR-3192-5p
- hsa-miR-3689a-3p
- hsa-miR-3689b-3p
- hsa-miR-3689c
- hsa-miR-377-5p
- hsa-miR-4728-5p
- hsa-miR-6086
- hsa-miR-661
- hsa-miR-6779-5p
- hsa-miR-6780a-5p
- hsa-miR-6785-5p
- hsa-miR-6799-5p
- hsa-miR-6808-3p
- hsa-miR-6820-3p
- hsa-miR-6883-5p
- hsa-miR-7106-5p
- hsa-miR-758-3p

microRNA set: BTNL3
